Organism: Homo sapiens
Source: Harmonizome dataset ENCODE Transcription Factor Targets (part 2 of 4)
Set type: transcription factor
Association: target gene-transcription factor associations by binding of transcription factor near transcription start site of gene
Measurement: transcription factor DNA-binding by ChIP-seq

Genes, continued:
PPFIA1, SLC41A2, RPL36AL, CHPF2, COX10, MSH6, NTAN1, ICE2, CBR4, SLC12A4, PLK3, NUDT2, SLC38A9, MAML1, ISLR2, DUSP23, CPVL, RUSC2, PLAUR, TLE5, C1orf122, ELP5, SCARB2, RPS6KA4, SEC24B,
STX17, DDX60, POLD4, TCAIM, CCDC121, CERCAM, NAA20, GMIP, HIGD2B, HEMK1, CGRRF1, LCN12, CDK4, NELFB, SDCBP2, GDI1, KLF5, SHISA2, CYSTM1, LINC02909, SAV1, AKAP10, AMBRA1, FAM149B1, LHPP,
SLC7A1, EID2, NAXD, NDRG3, FAM135A, DYNLT4, SLC20A1, CFAP70, TFG, TMEM160, MAN2B2, FAT2, SLC35F6, DAD1, EEF2KMT, NIPAL3, IL32, ADM, KANK4, APOM, CIC, NAA50, FAM177A1, MRPL42, SMAP1,
CDK18, LGR4, SEC31A, PSMA2, H2AX, CORO6, NUCB2, ANGEL2, RILPL1, THOC1, GNPDA1, SFR1, CRYBB2P1, CC2D1A, CDIPT, CASKIN2, CUL5, PTPRG, ANKRD46, TFB1M, PITHD1, AKAP17A, LOC100132215, TIGD5, FAM201A,
ZNRD2, FGFBP3, BHLHA15, CFAP410, GOT1, MIR614, B3GAT3, HSPE1, LY75-CD302, SLC35G6, NRGN, MAPKAPK5, NEMP2, EIF1B, PCM1, PMS2P4, FLJ44511, HDAC10, SNRPA, RNF41, SH3RF3, NIF3L1, IL17RB, LYVE1, NSMCE4A,
HERC6, SRSF6, SLC43A2, ROCK1P1, C14orf119, DRG2, LOC148413, SEC24C, STMP1, EPB41, MX2, SACK1B, ANKRD13A, AGT, BICRA, RPL17, SDSL, MBOAT1, GNAI2, MMAA, MPST, POLR2I, IGDCC4, KLHL24, MTSS2,
IL6R, OAZ3, BASP1-AS1, CACTIN, MRS2, PTH2R, KDF1, PTPN9, SETMAR, MIR19A, C19orf33, SNORA41, VPS35L, LARP4, PPIG, CEP295, FZD7, ATG14, CNPY2, PDLIM5, CWF19L2, RWDD3, CEMIP, EEF1E1-BLOC1S5, FTO,
GRSF1, RMND1, FUBP3, PRIM1, C17orf75, FNIP2, PRXL2B, C11orf65, MIR4678, EEF1B2, RBM26, DECR2, GNS, TMEM170B, LOC100505795, COL6A4P1, FAF2, LSM12, SFT2D3, HRCT1, SUB1, H1-0, GARS1, AP2S1, TCEA1,
PLCL2, C2CD2L, OLR1, HNRNPA3, RBFOX2, FERRY3, NOD1, ST7L, CCM2, CNDP2, KRTAP3-1, NCAPG2, LOXL3, ADD3, MED25, ASH2L, CDADC1, OTUD5, FES, GLRX, RFK, SPACDR, SNHG7, LRCH2, THUMPD3,
ACO2, ATRX, RANBP17, NCOA5, SQLE, MSI2, ISY1-RAB43, SEC24A, PPM1M, RNPS1, MAP3K8, PCDH1, RBPMS, CDV3, SLFN5, CFL2, ADAM17, LCK, EXOC3-AS1, SAMM50, GBA1, SPTSSA, CDC5L, BST1, GPR137,
SLC25A5, PAQR4, TCHP, CLK1, C12orf57, MYO10, RPL34, PML, RARS2, CYBC1, ADAMTS17, TBX4, PTPA, MGLL, TM6SF1, MRPL30, OXR1, PDCD6, AKAP5, NPTX1, H2AC19, CUL3, CDS1, NEU3, DIAPH1,
CRAMP1, BCS1L, IFT74, NMRK2, SYNJ2, ARPC3, NUF2, POLD1, PRRT1, KCTD6, SQSTM1, PHAX, SLC35D1, KLF6, MXI1, LOC100506746, ANKRD16, MIR659, ANKRD42, KRI1, GPATCH4, PCYT2, PIK3IP1, RNF138, JPX,
CMC1, RAD21-AS1, LUC7L2, PPP1R16B, APPL2, SLC25A53, MIR3913-2, KCNA2, HSPBP1, FER, RFC3, FBXO16, MGA, CREBL2, GTF2H3, PHF13, MFAP3, CTBP1, SULT1C4, RAB8B, FAS-AS1, CEPT1, DIRAS1, JAG1, DIS3L,
MIR4323, FAM91A1, ARHGAP27, MYO1H, CPNE4, IFT25, EPN1, IHH, ARPC4-TTLL3, JAK2, MAP3K1, AIFM2, PDZK1, FAN1, EFCAB7, CHCHD1, NF1, ARFGAP2, CYB561D2, ACTN3, BORCS8, RGMB, NIPSNAP2, LRFN2, NPY4R,
CMAHP, AURKAIP1, BCAR1, EPB41L2, DTNB, PSMB3, ARHGDIB, NOL3, F2RL1, PMF1-BGLAP, MIB1, PICALM, SPIN1, CDIP1, GINS1, FERMT1, TBC1D17, SMARCB1, PPIB, SUGP2, THAP10, INTS7, FAM32A, DDX51, ESYT1,
ENGASE, LCP1, CCDC82, KIF16B, MT1E, NDUFB10, CIMAP3, DRAM2, SLC9C1, ODF2, RHBDD3, ANAPC2, NKPD1, KRAS, RPL30, MED15, MCM3AP, GOLM1, TBX2, EVI5L, PPFIBP1, C1orf52, RETREG2, SLC10A2, PUDP,
FLVCR1, LAGE3, PPP1R3D, MAFK, SYDE2, PDPR, PCCA, PSIP1, INSIG1, AHSA1, HNRNPA1L2, OSR2, PIK3R1, KLHL21, AGO2, ATM, NDUFA5, DENR, CNOT3, SUGT1P3, GNA12, FNIP1, METTL4, DDX1, CITED2,
SLC7A9, OASL, KATNBL1, PLCG1, KAT8, DSEL, PDF, NIPAL2, RTKN, PIGH, CIDECP1, DDX42, SH2D6, PPP2R5C, MAD1L1, LIG3, PRXL2C, KCND1, JOSD2, DBI, INTS8, MDN1, DNASE1L3, GUK1, CCDC122,
KIF3C, NRBP1, PARPBP, ATP11B, RPL18A, FAM151B, CPNE5, PITPNM3, MIR4672, FRMD3, DARS1, DXO, RAB4A, MAB21L3, TMBIM1, HEXA, ADI1, BMP5, SLC41A1, FNDC5, GZF1, EPS8L1, BUB1B, SLC45A3, CDH15,
CLN8, NFATC2, CD2AP, NKD1, AGFG2, CTBP1-DT, AANAT, SLC30A1, CNNM4, TGFB1I1, NEIL2, STT3A, MRPL27, RABGAP1, ERBB2, TAF9, DDX39A, MAD2L1BP, SBDS, ENTREP1, PRMT1, TCFL5, ELOVL5, RILP, SYT8,
GBX2, LOC440028, CHGB, AGO3, C16orf86, MIR17HG, PCMT1, SACM1L, RPL22, SAMD15, FAM13B, TMEM121B, CALML4, LEO1, ART4, CHUK, RFC5, LZTS2, COQ8A, HSF2, DDX19B, SOCS2, KPTN, HPCA, NDUFA1,
DSCC1, SRRM2, SPPL3, RBM39, LPXN, PTPN6, MALSU1, FSIP2, HLA-E, HMGCL, CPNE8, NAMPT, LINC02872, JMJD1C, SLC2A4, GTF2F2, LOC646938, SH3GLB2, SNORD77, ADPRH, HENMT1, SETD9, LCLAT1, TMEM161B, SMPD4,
IKBKG, NHS, ST20-AS1, BAZ1A, GNRHR2, VMA12, DUSP18, DYNC1H1, CELSR3, PRSS12, EIF3L, IDH3G, RMC1, CSF3, FOXH1, CDKN2AIP, HS2ST1, ASCL1, EAF2, IST1, PM20D2, CYFIP1, NCAPH, RPTOR, EFCAB10,
SMARCAL1, MANEA, DCLRE1B, TAF6L, C1orf53, EIF2D, GSN, MIR4733, PAQR3, PILRB, C18orf54, HNRNPA2B1, GDAP1, ADAM22, GALK1, FAM219B, PHF12, KDM6A, FKTN, RAB5B, MREG, ERCC6L2, GAPDHS, DLGAP5, BAIAP2L1,
RDH11, MRPL22, LOC339803, SLC29A4, ICAM4, CDK10, MIR3131, ADAM9, ADRB1, TMEM277P, MEX3A, HAP1, LOC150776, PCMTD2, E2F5, MPDU1, CARMIL1, CRIP3, TEX12, AMZ2, MRPS6, GNL2, SMIM26, PASK, POLE4,
MRPL23-AS1, SPATA18, APC2, PCTP, LOC646862, CRK, MIR142, ITM2C, COMMD2, AMACR, IFITM5, PFDN1, PEX39, FHL3, MMACHC, RPL38, PTGFRN, CCDC18, STK33, DDX27, CHD1L, HS1BP3, RPAP1, HAND2-AS1, NFKB1,
EFNA5, MRPS35, IP6K2, ZNG1E, NXF5, ARHGAP11B, DDX46, RBP4, C3orf70, LRP1B, LOC81691, FAM3A, SNORD46, RBBP6, POLR3G, SBF2, LOC647323, TAF5L, JMJD4, MRPL20, KEAP1, PANK1, RAF1, SNHG6, SLC52A3,
AZI2, LINC01547, DNAJB11, NPHP1, LOX, SAXO6, SLC2A3, BTF3L4, SLK, IFT22, GRK5, PRP4K, TMEM216, COA7, ADAM23, MTHFR, PARD6A, SNF8, C5AR1, RABL3, RHBDD2, BOD1, LIX1L, RABEPK, SLC35F2,
CRYZ, EXO5, MIR935, CMTR2, DBF4B, DHFR2, SOX13, A4GALT, FUT2BP, LOC643770, PELO, GTPBP8, GPC1, RAB30, PGLYRP2, PTCD2, KRTAP10-6, MYH10, SNHG29, SLC8A1, PRR14, STBD1, H2BC5, VSIR, ABHD3,
CDK2AP2, TCEAL4, BABAM1, POLR2K, RNF6, MLLT6, GALR2, PNPLA3, MAP2K3, ACVR1B, DDX21, HMSD, RRP15, AVL9, MIR3655, FBXL15, SRSF8, FRMD8, EXTL2, PRICKLE4, KIF1C, POGLUT1, ADO, SPOUT1, COA5,
CARD11, DLAT, ARPC1A, CARD19, ETV2, DMXL2, PPP2R1B, FLJ21408, DNAJB2, JUP, MTR, SELENBP1, ARIH2OS, CHRNA4, PCGF6, MBD5, TCF7L1, NDC80, H3C3, HERC1, SNORD75, PEX1, LOC153684, LDHA, SLC35G2,
SLC38A12, EPM2AIP1, BET1, RMRP, PACRG, THNSL2, PRPF8, APOA5, NAAA, SLC35A2, PPP1R12C, DHRS2, FSCN1, SLC38A10, BOLA3-DT, RNF166, RERE, LOC728084, ASB3, MAP9, OVCA2, EEF1AKMT2, RBM23, RETREG3, LANCL1,
SUN2, MIA3, DENND2B, LINC00273, CDO1, SDC4, RAB29, SNAI2, RAD9A, MKKS, FAM43B, ADM2, REEP5, LOC100507250, PSMD10, AGBL2, TERC, RTN4RL2, DZIP3, TFPT, DUSP11, PAFAH2, MEA1, LCA5, ORC2,
KCNJ5, SLC2A8, PIGG, GLUD1, AP5M1, LINC03122, MIR1322, C2orf76, SLC38A2, PSTPIP2, MCTS1, MED12L, DYNC1I2, CAMTA2, C8G, CHMP4B, DNM3, CDH24, SLC1A5, CD72, IPO7, KIAA0319L, LEPROTL1, GJB2, NDUFAF1,
CHIC1, SMIM19, RAVER1, GALNT6, LRRC57, BNIP3L, EDF1, COMMD1, TMBIM4, KLC1, ACTR8, RP1L1, EEFSEC, MSRB1, RRM1, DCLRE1C, GAREM1, LINC00485, IKBKB, AP2B1, NAGA, RBM41, PKD1, CNTNAP1, KMT2D,
SNORD31, FAM168B, ASAP2, NFKBIE, ESCO1, LINC00515, LOC100129518, DDN, ILF2, SMTN, HUS1, DYNLL1, NEK7, BTBD9, ENTPD2, LOC389247, EMX2, CIAO2A, SLC38A3, IL4R, LOC339529, LENG8, COX16, LINC00466, FLRT3,
MRPL33, ESPNL, NR2C2, BTD, RABGGTA, PIGT, ACTC1, DCAF11, MLYCD, SLC25A39, HHEX, LOC100507501, OTUD4, KIF21B, TFIP11, LRRC73, PLIN1, PSCA, FPGT-TNNI3K, RPL37A, N4BP2L2, ACVR2A, INPP5E, BAIAP3, HINT1,
ANKRD31, RASA4CP, MIR100HG, EARS2, NDUFAF7, IRF9, CFAP91, ARPIN, CDC42EP4, TAOK3, PPARA, PDGFB, FERMT2, POLR3C, PPP1CB, MIR623, GAS1, LOC339874, HCG11, NOP14, HAAO, PARP8, AMDHD1, MCUB, TMEM198B,
GNAZ, NOS3, TASL, RAD51B, TLE1, CAV2, FAM76A, ASNSD1, H4C4, MEIS2, LMTK1, MSTO1, NANOS2, CSNK2A1, LRCH1, HSD17B4, AGAP11, SMIM5, GOLPH3, EFL1, CNBD1, LIAS, HOOK1, STAT1, DNTTIP1,
LLGL2, MGAT2, CCDC117, SMARCC2, CHPT1, CEP44, SASH1, MAP2K4, ALDH3A2, PLRG1, MYPN, RNU6ATAC, IER2, MTMR6, SELENOK, CDKN2C, RPL13AP5, CHLSN, ELMO3, BCR, SOS1, MARF1, CHD4, PGAP2, TAF4,
DANCR, MCPH1, PDE12, CCDC106, MIDEAS, BMS1, TBC1D10B, CHRAC1, EXD3, NIPBL, SLC35E4, SLC26A1, THYN1, KLHL12, FKBP7, SCLY, PIP5K1A, FYRD1, CHP1, TIMM10, SYVN1, ARID1A, TAOK2, NBPF3, CA5A,
ANKRD13C, FAIM, PAFAH1B1, PROKR2, RNFT1, IGSF11, LOC100507140, STARD5, DGCR2, MRPL39, BRD3OS, IPPK, MIR194-1, MIR618, PIK3AP1, CNIH3, DNAH12, SLC46A1, CDK5RAP2, SLC25A37, HIVEP2, GGCT, PICSAR, C11orf71, CCDC83,
S100A6, RTN4, LSM1, KATNIP, NDUFC2-KCTD14, RASSF4, PCGF3, POLB, TMEM132A, LLPH, LINC00229, RPS6KB1, CIPC, PSORS1C2, ALKBH8, GMNN, ARPC2, STOML2, KITLG, MIR3191, KPNA1, SPACA9, CREBRF, BCL7C, BSCL2,
TMEM217, HTR1E, SKIDA1, PLEKHG6, SLIT2, GCSH, FEM1B, PHTF1, GPR107, TAF1, HEXB, ABHD11, NLRC3, KRT18, LOC283335, C11orf58, CFH, ARHGDIG, GRPEL2, LINC01588, MIR19B1, NSL1, PELP1, CZIB, ALDH1A3,
SET, QSOX1, RGS6, CLCN4, ATP6V0C, CHGA, SIRT6, STAM2, MRPL19, PKN1, CETN2, SGCB, DRC5, H2AC6, CBX6, R3HCC1L, SDR39U1, POLR2E, KGD4, EHD1, LOC728730, MZT2B, NUDT21, NT5E, DUSP19,
GMPPB, C1orf159, ASF1A, SENP3-EIF4A1, NACC2, CHMP6, PI4KB, PCDH12, MRPS15, RRP8, OSBPL11, IFT20, PLXDC2, RBM4, GINM1, AK9, POLR3K, ARHGAP45, H2BC8, TRMO, METTL14, LOC100506178, SRA1, ING5, SLC25A42,
PLEKHF2, DUSP10, CSF2RA, LOC653486, ATP5MC2, P2RX5-TAX1BP3, SKP2, REXO1, OR4D5, INTU, ATG10, SFT2D2, ELAVL4, ARMCX5, ASXL3, FANCB, ST6GALNAC6, RNU4ATAC, P2RY1, MIR1260B, MIEF1, SLC37A4, TAMALIN, BRWD3, SRP19,
C1D, CHST8, MMD, FRMD6-AS1, EEA1, LINC00482, CCDC88C, GPX1, YJU2, PPP1R12B, DHRS11, POLR2F, LZTFL1, C19orf25, NFATC2IP, SPTSSB, STK17B, NRBP2, RRP1B, ACTR1A, MIR3646, B3GNT5, ABHD14A, FAU, ARL6IP5,
ANKHD1, ENTR1, SLEAR, PPP1R1A, STAMBP, PROSER2, STMN1, DUS2, GCAT, MIR320A, IFT46, MIR663A, RPN1, CNOT10, RHOH, MYH7B, SELENOV, AGAP2, CRPPA, STAG3, ATP6AP2, GPKOW, GDF15, PPP1R9A, HAMP,
MIR4521, LZTS3, CBX2, MTMR4, LOC643542, ERICH1, NDUFB5, ARHGAP12, PPM1L, RPL31, DDX55, SLC33A2, KCNG3, PRKCE, CRYM, TET1, HOXA1, MIR4795, PKP3, SAYSD1, PGAP3, WDR97, DDOST, CASC2, FBXL20,
CALCOCO2, AP3B1, DNAAF4-CCPG1, COBLL1, SOD1, LRRC45, HNRNPH1, MCEE, CRACDL, LASP1, DMTF1, SRR, ACTR3, IFITM3, ANXA6, TAF13, CCDC66, SYN3, MIR22, FAM161A, ALDH5A1, KIFBP, WASHC4, RNF151, GLRX3,
MBD4, PXDNL, LNPK, PHB1, LOC642852, ISY1, DUS1L, NFKB2, MRPS10, SPSB4, SALL4, LOC644656, NMRAL1, ASIC1, RRAS, SNAP25, ATP6V1G2, RNF185, NAB1, PFN1, OSBPL6, LOC100506368, CBX4, GPD1L, SDF2L1,
IDH3A, MPV17L2, PIDD1, LOC100130298, BAG4, CEP104, LOC284080, FHIP2A, TCIM, ANAPC4, PTP4A1, NXT2, SLC37A3, KDM3B, HNMT, PHC3, FOXP1, FBXO30, MIR21, HOXB5, CROCCP2, MRGPRG, SDF2, SPIN3, RCSD1,
LOC100630923, GHDC, SEMA4B, PRKCSH, CDC123, SDE2, ADIPOR2, SPDL1, PSMA5, SNORD35A, EMSY, M6PR, HNRNPDL, CCDC183, SCML1, GOLIM4, NOL6, ABCA3, MTCH1, STYK1, P3H1, KCNN4, SPMAP1, LOC100128398, MICOS10-NBL1,
CXXC4, NR0B2, NDUFA9, DSN1, AOPEP, DCTN1, DIS3L2, GATAD1, AASS, FAM167B, PRKDC, SLAIN2, INF2, ENO3, PRORSD1P, SEPTIN7, CASP8, RBM10, MBD3, KPNA4, GNPAT, MIS12, RAC3, SLC27A3, PLXNB2,
LAMC1, SRSF5, HSF1, ABI1, IQUB, CHST2, BPHL, RPF1, PITPNB, DENND2D, ELN, ACAD8, RIDA, ADAMTSL5, TMEM14B, SYNPO2, GLIPR1L1, TLE4, PSMD6, PEX3, CENPO, SH3TC2, SNORA3A, SPSB2, SEPTIN10,
HCN3, SYNGR4, MED6, GLB1L2, NANP, RAN, ATG4C, SDC1, MID2, SURF2, MOSPD3, CSNK2A2, KCNK13, APBB2, SND1, CBY1, HEATR5A, ELMO2, ARV1, SLC5A3, BORCS8-MEF2B, CWC25, LMBR1, MEAK7, PIGB,
SGPL1, PGAM1, PHETA2, SNX13, GAB1, CLDN1, CAPN7, HSPB9, RELA, PTGR1, SLC9B1, SNORD80, SGTA, BKGD, FBN2, PRDX3, NAA60, ATP6AP1, CABIN1, JRK, GATD3, NUDT16L1, CUL2, MIR4423, SLAIN1,
SCNN1A, ZNG1A, ARL6, PGCKA1, QARS, KLF13, GNL3L, SEC23IP, PKP4, NME1-NME2, ALG6, RPS8, PABPC1L, GPC5, NEURL2, EVA1A, DLX6, PSAPL1, FBXO43, SIM2, C7orf25, ADSS2, DGAT1, KCTD9, FRK,
MOGAT3, IPO8, MIR4761, CDCA2, SERPINB8, MTERF4, SYNC, CASD1, SFTPC, KDSR, C1orf50, SNX27, ESR2, RANGAP1, CENPQ, RUNX1, CTTNBP2, RBM27, LTAP1, GGA3, MUCL3, TJP1, MTHFD1L, CCDC80, KAAG1,
MPZL3, LIN54, CCNT1, ARHGDIA, BCAT2, TBCC, COA3, GPATCH3, KMT2A, SLC4A11, TFAM, KIAA0753, HSPBAP1, KLHL22, NOP9, PPRC1, PTPRM, RNF126, EFNA1, ELP2, MIR574, ARHGAP25, CCDC7, GSTK1, NELFA,
RNF5P1, HNRNPUL1, POLR3F, ASGR1, HTR1B, PLEK, SIN3B, SNX24, APOE, METAP2, SPICE1, MYL5, AHR, TMEM272, ANKH, PDZD7, ARHGEF17, HSPG2, ATP5MJ, PPARGC1A, NDUFAF2, CLSPN, NDUFS6, SLC12A3, MAGI1,
ISG20, KIAA1958, LIPT2, MRPS33, SNX32, DCC, NUP210, SLC30A9, PTTG1IP, MBD6, CRACR2A, CITED4, AKAP11, ATP6V0A2, RALGAPB, NEK10, MYRF-AS1, CHMP5, DSTYK, RRBP1, MIB2, GPX4, SP110, NDUFV1, PLEKHA8,
SNORA60, ENSA, KLHDC9, RNF223, LAMP1, LRRC26, MST1, COPS3, MYOG, TIMM21, RPRD2, HARS2, AHNAK, HSPA4L, INPP5A, PPIL2, SNORD12C, LIN28A, ACADM, AVPR2, GALNS, MRPL14, AP3M1, LOC728024, MRPS22,
NFATC3, ERBIN, AOC2, CBLB, MIR4453HG, CAPRIN2, TBL2, LOH12CR2, RBM25, SLC8B1, IER3, SDC2, EDN2, TIMM10B, RHOBTB3, SEMA7A, SNORD63, RIMS2, GRN, TENT5B, HMGB2, NBR1, ONECUT2, COL1A1, IBA57,
NME1, MICAL3, CERS6, CISH, CCT6A3P, SH3GLB1, MXD3, MRPL57, DELE1, RELL1, ARL3, SCRN2, COPS4, SLU7, GH1, C8orf82, STAT3, RGP1, TFAP4, GASK1A, CALCRL, MAP2K6, FLYWCH2, LOC648691, LINC00472,
SPTBN5, RABEP1, AKAP9, FLVCR1-DT, MIR4454, ATP5F1E, FAHD2A, TMEM150C, RPP38, MELK, UTP25, POU6F2, DYNLT3, RARRES2, C20orf144, PCBD2, BLTP2, ATAD3A, OGFR, SMIM43, SNORA9, ERAP1, RASSF1, SRSF1, MIR554,
CLBA1, RB1CC1, COX11, EXOC3, ARSB, BPNT1, HEBP2, NUMB, PLAA, KHDRBS3, DHFR, CILK1, HES1, POLR2B, BBS5, DCAF17, HOOK3, PFAS, FNDC3A, MFSD12, NUP160, MIR770, BIRC6, GNAS-AS1, N4BP3,
G3BP1, RPL7L1, RAB32, HTATIP2, CBX3, NUDT22, TCEAL1, KIAA1143, BCAS2, BICDL1, CENATAC, BCL2L1, NPM1, ETFRF1, OPHN1, ST7-OT4, MECOM, RNF138P1, MIR3618, MGME1, LMTK2, LOC728752, EFNB1, MIR33A, PHF2,
IRX6, RNF38, SLC50A1, SNAPC2, GLMN, SPCS1, POLR1D, TAF11, FUT9, MMP2, DCTN6, CHN1, PLCL1, PRIMPOL, NICN1, LOC100294362, CTR9, C9orf163, HIGD2A, LRRC61, CDNF, PPL, SNORD43, ADAMTS5, ABCA5,
CLMB, EXOC1, MAGOH, SYT14, SMYD2, MYBPC3, DPF2, THBS3, SSR1, OGG1, DDX3Y, CCDC28A, TBX6, RNF40, PATJ, KDM6B, CIAO3, MKLN1, C5orf22, SAT1, NOXO1, C11orf24, DYNLL2, BMPR1A, GPR20,
PRSS27, TCEAL8, H2AC12, PSMG2, DNAJC24, H2BC14, NMD3, DHX40, ECHDC1, NF2, INTS13, NOP14-AS1, CNTNAP5, LEPR, CFAP68, BPIFB2, HPCAL1, DOCK10, ECD, HTR7P1, NUBPL, CENPH, GDPD3, H2BC11, HOMER1,
LMNTD1, H2AC14, SIPA1L3, EIF2AK2, SLC25A23, DHRS13, CACNA2D1, MAFF, CARS1, FBXL4, C19orf73, NUDT16L2P, ETFA, PREPL, AKIRIN1, RAB31, PMM1, KRT16, ABCF3, LRPPRC, RAMP1, RRAGA, KCTD3, MPHOSPH6, GRB2,
BCCIP, MTA3, ARMC10, ALDH16A1, SNX10, HEY2, CBR3, CEP20, PCYOX1, PTER, NFX1, RASEF, AKT2, KDM2A, NSMCE3, MIR4523, NUDT1, TIMM17A, CDCA4, RBP5, H2AC15, MED8, MIA2, MIR20A, LRRN1,
LRRIQ3, SNRNP40, PLEKHB1, SCAF1, ANKRD17, RNASEK-C17orf49, TEX38, TLR5, SAXO2, TECPR1, SHCBP1, MAMDC4, PNKP, PIGW, MTHFD2L, SULT1A1, CDK1, INHA, MRPL16, PHF19, CXXC5, HSPD1, AIM2, TMEM11, CALM2,
ST6GAL1, MIR1250, RECQL5, DORIP1, BTF3, IMMP2L, KCNMB1, SIAH2, RAB11B, HTR3A, MIR423, RP9P, ALG5, FEZ2, PSMD4, MIS18A, GTSE1, MPZL1, POLR1E, CARMIL3, CIMIP2C, CTDSP2, CCDC112, LINC00471, SLC66A2,
BTBD10, HEATR5B, SELPLG, CNPPD1, GNPNAT1, AMZ2P1, MIR3158-1, PGRMC2, NARF, CRIP1, MIR4426, MRFAP1, PDIA5, C18ORF21, KLHL40, PACS2, ARPIN-AP3S2, SPTY2D1, SULT2B1, SELENOI, CLYBL, LY6K, CES5AP1, BLK, AP4E1,
ATP6V1B2, ARMC8, NSD1, H4C11, RPL24, SLC39A14, CWC22, ANKRD27, HSPE1-MOB4, LRP5, THADA, SLC9D1, JUND, GPRC5C, RAB38, GTF3C2, SBF1, RIOX1, CLUL1, POP4, NOL12, COMMD10, RPS15A, PLXND1, GLB1,
STK3, SPATA13, ITGB8, NR5A1, SEC62, REPS1, NPR3, GNPTAB, CPED1, PEX13, ARMC3, PSME1, MRPL51, RMST, STRAP, CCT5, ARMC7, BNIP2, AKIP1, GOLPH3L, GNG3, NUDCD1, HDGF, CCDC97, TEX55,
COASY, SESN1, STIP1, PXT1, DNAJC10, PRDM12, FBXO41, SLC9A6, MIR4522, TMED4, PALB2, RFT1, CISD1, GAL, HSD17B12, RALA, DEGS1, KLHL25, DOCK1, TCN2, MRPL49, RSPRY1, NT5DC2, MIR1914, FBL,
PQBP1, MON1A, SYT12, PHF20L1, NEFH, LRRC8E, TMEM147, TAGLN, CLDND1, CIRBP, GTF2F1, CCZ1, MUC2, NOM1, P2RX1, L3HYPDH, CFLAR, PARP16, TLE2, SMYD5, NCKAP5L, KRT7, RTCA, MRE11, ASB13,
PLEKHH1, SFRP2, TICRR, CEP57, PAAF1, ATP2A1, SAMHD1, GRID2, AZIN1, SESTD1, POC1A, CDC25B, RUSF1, IRX4, DRD3, CLSTN1, CCDC141, BTN2A1, TGFBRAP1, GPCPD1, MAFG-AS1, TM2D1, PSMD5, SPRTN, FKBP4,
DOCK11, IL6ST, DCTPP1, NEK5, CALR, DDX11L2, SHISAL2B, MYLK-AS1, ATP5PB, SLC30A6, MYO1G, CASP7, C9orf78, LINC01011, RRN3P3, CNN3, SOST, PLOD2, MSRB2, CEP57L1, AFF1, NARS1, MIR600, SLC35F5, SMAD5-AS1,
ATOSB, FOXRED1, DDX11L10, HBEGF, NDUFS8, COPA, C20orf203, SHARPIN, RUVBL2, CHCHD7, AMOTL2, FAM199X, NKIRAS1, GFOD1, RPL36, GOSR1, PLPP1, PACC1, HMGXB4, H1-3, NSUN2, GPR39, NSDHL, NAA16, RPS21,
SLC6A15, MARS2, ARK2N, NDEL1, GTF2E2, TBCK, RPL14, CCDC102A, EMC1, GMNC, IFT57, CFAP97, NDRG1, ARL6IP6, LRRN4, CHAC2, NBPF15, RMND5B, KLHL7, SLC38A1, KLHL33, ABHD17A, CCND1, NCSTN, KLRK1,
CPAP, LRATD2, ENTPD4, CKS1B, IMPDH2, MIR1181, COL16A1, ETV6, HNRNPR, FLYWCH1, NAXE, KANSL2, STOML1, CNTLN, RHBDF2, S1PR4, RNF8, FOXD2, LOC100130417, SNORA67, IFT52, SENP1, LOC100630918, SCARB1, MRPS5,
EXPH5, LRRC20, MYOF, SREBF2, PP12613, PPP2R1A, METTL13, STK38, HS3ST3B1, SEM1, FBXL5, SNHG11, RDH13, RTTN, MZT1, DCPH1, SMDT1, NDUFS7, OPA3, LYRM4, CCDC167, NETO1, SLA2, NID1, LACTB2,
MIR212, C4BPB, CDC20, CIB2, NTF3, ARF4, RPS10, ANKFY1, SLC29A2, METTL6, MYG1, DIPK1A, L2HGDH, MYO18B, CSRP2, PACSIN1, CACNA1G, SLC7A5P2, KIAA0040, IFT38, OPA1, PRMT5, RIBC1, LSS, ADAT3,
NUAK1, ENHO, PARP9, CDKL5, SNRNP25, TMEM185B, RASSF8, H4C3, KNSTRN, PTPN11, POLE2, CXADR, ARFRP1, MAP3K3, SECISBP2L, DYSF, CDKL1, SMYD4, PPIA, PLXNB1, IFNAR1, RCL1, BLOC1S2, PPP6R2, ATP9B,
GNB1L, ORMDL2, HOXA11-AS, ANO8, OPTN, TENT2, SOX9, IQCK, MYOCD, PROSER3, PPIL1, CALB2, NCBP1, SNORD37, WASHC5, HNRNPL, NAGLU, TMCO6, PKIB, ACTN1, SALL2, FRZB, NPHP3, MND1, LDOC1,
LINC01816, CPSF6, KLHL30, CEP19, INO80D, SEC24B-AS1, LINC02870, AMPD3, RSPH6A, MMS22L, NPL, KCNAB3, PPP1R27, LOC401463, TLX3, SCYL2, ACSS3, ABCC3, ITGAE, SH3BGR, CTNNA1, LNX1, KDM3A, HDAC1, ARHGEF39,
ADSS1, GPR63, CCDC136, KLHL20, GHSR, CAMLG, FTX, CELF5, RAB28, SHPK, SLC12A5, LOC100130987, MBIP, MUC1, SH3YL1, HDAC8, CCDC146, MAFG, STKLD1, LRRC27, LINC00163, MIR3928, TINF2, NISCH, LZIC,
GON4L, ADAMTSL3, TBC1D8, MMP11, SNORD79, COX7B, MGAT4B, SART1, LINC00574, METTL15, QPCT, GK5, RBM15B, PSMD12, COPS7A, NOLC1, ACTB, MIR591, KCTD21, CUEDC2, IMPDH1, RPP25L, FAM120AOS, CALD1, LHFPL4,
S100PBP, AKT1S1, B2M, LSM14B, ADRA1D, DUSP3, IL3RA, ATP6V1F, CHRNB2, PTDSS1, IL15RA, SLC2A4RG, PDLIM2, PPM1D, GAA, PFDN4, MIR632, LLGL1, LIMK1, RAD51L3-RFFL, BCHE, KLF7, ANKRD12, PCBP2, AKAP8,
SCARNA17, MCRIP1, CCP110, DOP1A, HAUS3, CENPP, CNPY3, MEGF9, MIR367, LAS1L, GNMT, RABGEF1, CCDC169, CCNI2, CFAP47, SMURF2, MTARC2, ABCA17P, STX8, CYC1, C9orf85, RAD23A, LOC283922, GOLT1B, NUP210L,
CLUHP3, SETD3, LINS1, ELL3, SLC25A19, FRRS1, RBBP7, AGFG1, TMCO2, CNIH1, MPZL2, PMM2, ERO1B, LAMTOR4, KCNC3, ENO1, FBXL19, CLK4, PTPRK, KLHL28, APOC3, CYP46A1, LINC02897, SNORA81, LCMT1,
NSUN5, ATIC, LRRIQ1, EIF2B4, MESP1, TMED7, EAF1, SNHG15, NFYA, HCST, PHF5A, IGF2BP3, DPY30, IRAK1BP1, BICD1, SNX8, KIF23, MRPL55, AARS2, C8orf44-SGK3, SNORD127, KDM4B, ATG9A, TMEM131, SAFB2,
ACYP1, STING1, HERPUD2, THRB, SFTPA1, MCM7, ALG10B, SLC35F3, MIDN, OIP5-AS1, PRDM5, MLEC, MAP3K4, RPS24, PTPN4, LSG1, ANKRD40, DRC9, RBM34, MATN4, MORN5, DNAL1, PLCB1, BCAP31, CD244,
RGL2, MED10, DNAJB1, LOC388942, ARMCX5-GPRASP2, CRCP, SHMT2, PRDX2, AMN, SLC35B1, MCU, CHRND, ACAT2, ORC5, ORC1, H2AC8, CDC14A, CCDC148, PHRF1, BRIP1, NUP62CL, SLC25A35, CA11, DNASE1L1, METTL9,
RNF214, TIMM8B, SASS6, PSMC6, FOXL2, RNF31, SLC22A31, HLX, DMXL1, LRRC58, ATP13A2, RPL27A, CA5B, FAM117B, SHMT1, CRLF3, ITGA2, CCDC69, FAM162A, CPEB4, NUP88, RAB20, ELK1, METTL25B, FAM24B-CUZD1,
MC2R, NKX2-2, SYNCRIP, SF3A1, SPMIP3, CLN5, POU2F2, IGFBP4, GNG11, HPS6, PDGFRL, STXBP1, ERGIC1, IDE, SATB2, SON, DROSHA, DNAAF2, ALDOC, ITGAL, FAM229B, AP3S2, CCDC110, CDC7, CNOT1,
CDKN2B, DHX15, RELCH, HDAC4, MRFAP1L1, CDK11A, MAN2A2, RPS26, PRRG4, HAUS6, SRPK1, CSNK1G2, MIR141, SERINC1, INTS9, LOC392232, MLX, FNBP4, SLC5A9, MYO9B, ANKIB1, SNORA14B, AADAT, SCARNA2, EHMT1,
HOXC13, GYS1, SUPT3H, ELOVL3, TMEM203, LARGE1, LRTOMT, POFUT1, CFAP57, NPY, CETN4P, MAPT, LYNX1, EPHB4, MCCD1, FANCC, SRI, PCYOX1L, PTPRS, RNF213, TATDN1, PLTP, NEDD9, DLX3, PRNP,
C2CD2, GRHPR, RAB39A, IPO11, NMNAT1, SOX12, PLEKHA2, SNORD88C, GDF7, BAG3, NPC2, EYA4, SETD1A, OARD1, PRKAR1A, HTR1A, GADD45G, CHST7, PAX6-AS1, SNORD48, CTC1, QKI, ATXN7, PTX3, TACC3,
NPR1, SAMD8, HERC5, ESS2, SLC18B1, PSMB1, SEC61A1, SCD, ABHD10, RCOR2, MIR9-1, RPS11, LRRC32, DDX50, PRRG1, OTUD3, GTSE1-DT, NPAS2, HNRNPUL2, ADAT2, MRPL53, ETV4, BRCA2, MRPS28, RTN3,
LOC100507577, TIMMDC1, MEN1, TLCD3A, TMEM222, ENTPD5, ANXA4, MFNG, EIF1AX, SEC11C, CCNJ, E2F7, PRR14L, RTL8A, PRKCH, KPNA6, GNG10, PDE8A, SLC25A21, KDM1A, CFAP43, CDC6, OXT, IQCC, ENPP7,
DOLPP1, PLD1, KCNJ12, NLE1, CHD7, MANEAL, ANG, MAF1, MRPL24, PTGER4, IGFBP6, RNF144B, MSX1, NKX6-1, DDX10, NIT1, DLX5, EIF1AD, SPATA24, CIMAP1A, CRIP2, TIPRL, SRSF11, LRRC71, RBM17,
KCTD10, FOXN1, MYOT, SNAI1, RPAP2, GIMAP7, NFKBIL1, GOSR2, CRLS1, FBXW7, GDF11, EVPLL, GAS2L3, GALNT11, ELFN2, MARCHF7, GNPTG, LOC143666, REEP4, PSKH1, CEP83, KPNA2, SERPINB9, BMP2K, KIZ,
SCARNA12, PGK1, MTERF3, NPHP3-ACAD11, MIR4669, HSH2D, MIR658, BASP1, MARK2, CIB1, LOC100507564, CMAS, ZNG1C, PURB, DDHD1, SLC25A11, EIF3G, OGA, PAXIP1, MARCHF6, LINC00239, SYMPK, FBXO15, MEGF8, PRKAB1

Gene set: BRCA1
breast cancer 1, early onset. This gene encodes a nuclear phosphoprotein that plays a role in maintaining genomic stability, and it also acts as a tumor suppressor. The encoded protein combines with other tumor suppressors, DNA damage sensors, and signal transducers to form a large multi-subunit protein complex known as the BRCA1-associated genome surveillance complex (BASC). This gene product associates with RNA polymerase II, and through the C-terminal domain, also interacts with histone deacetylase complexes. This protein thus plays a role in transcription, DNA repair of double-stranded breaks, and recombination. Mutations in this gene are responsible for approximately 40% of inherited breast cancers and more than 80% of inherited breast and ovarian cancers. Alternative splicing plays a role in modulating the subcellular localization and physiological function of this gene. Many alternatively spliced transcript variants, some of which are disease-associated mutations, have been described for this gene, but the full-length natures of only some of these variants has been described. A related pseudogene, which is also located on chromosome 17, has been identified. [provided by RefSeq, May 2009] (NCBI Entrez Gene Database, 672)
Link: http://www.ncbi.nlm.nih.gov/gene/672
